Organism: Homo sapiens
Source: ChEA3, GTEx co-expression library
Content: the 300 genes whose expression follows the factor's most closely across GTEx samples

Co-expressed genes (300):
KIF1C, MAP4, ZNF853, ASB1, TARS3, SNTA1, SELENOW, EPM2A, AKTIP, SHISA4, ACYP2, ANKRD40, RILPL1, TTL, CENPB, ZCCHC24, FBXW4, HINT3, ZNF358, DNAAF9, COBL, VAPB, AKAP6, SOBP, C22orf39,
PTPN11, UBE2D4, FXR2, RABEP1, NXPE3, CIPC, CTNNA3, FXYD1, CFL2, ZNF271P, CD99L2, ZNF32, PTP4A2, PLCL1, H2AZ2, PINK1, SYNPO, RNPEP, PSMC3, NUDT3, SETD3, MAP7D1, SGCB, PTBP1, ZSCAN16-AS1,
FOXO4, OSBPL1A, PRKN, DOK5, HDDC2, SCHIP1, SRSF9, SAP18, FBXL17, GCSH, FAM219A, NGRN, CUEDC1, KIF5B, KAT2B, NACC2, S100A1, DBNDD2, ZSWIM9, PPM1B, ETFRF1, NIFK-AS1, PTBP3, CDK12, NUP50,
MOCS2, NENF, PDE4DIP, USP47, ARL2, ZNF710-AS1, IPO13, PLA2G4C, HSPB8, YAF2, SNRNP25, ATPAF1, SIRT2, BIN1, CLCN4, DAAM2, CCDC127, POPDC1, ST3GAL3, PPP1R3F, RTL6, ATP1A2, NDUFB9, ZNF217, ZNF700,
TTC1, AK1, SNAPC5, ZCRB1, COXFA4, SH3BGR, HIPK2, GDF11, CASTOR3P, SMARCD3, VBP1, CASP2, FBXW11, TSR2, PLPP7, WBP4, EML4, ZNF423, ERP29, DIS3L, SNRNP27, POLR2F, ZNF106, NDUFB8, ZMYND11,
LIMCH1, ACTR1A, ATF6B, NDUFA5, AMOT, RMDN1, ADCY2, CAP2, TAF13, SBDS, ZNF207, LARP6, POLR2I, COA5, CACNA2D1, VPS4A, SGCA, KIF13A, SNAPIN, NFE2L1, DUSP26, FAM204A, SRP14-DT, BTBD1, PAIP2B,
HHATL, LYRM7, MTSS2, LINC01285, HBS1L, TTLL11, ADPGK, SLC50A1, NADSYN1, POLR2M, PRKAA2, GUSB, PFDN1, NIPSNAP2, DUSP3, HNRNPL, FILIP1, IGIP, KIAA0232, SNHG6, QKI, BCL7B, NEXN, F11R, TAF12-DT,
TP53INP2, FGF1, EEF1A2, RAB12, IL17D, RWDD1, CCDC124, HCFC1R1, RBSN, LYRM2, PABPC1, KIF1B, DENND5A, DYNC1LI2, SLC25A5-AS1, UQCR11, PLCD3, TMOD1, AQR, PFKM, LOH12CR2, NDUFAF8, LARGE1, FZD9, ANO5,
NEK7, VAMP8, PCNX3, UBR3, LMAN2, B4GALT2, CRYAB, BRMS1L, POPDC3, TAPT1, NDUFS5, MICOS10, ISCA1, OLIG1, RPRD1A, DIP2C, ITPK1, METRN, LPAR1, TRIM54, SPRYD7, APH1A, OBSCN, PTGES3L, NDUFV3,
CIAO2B, LINC01563, SNORA31B, MAPK13, DOHH, HDAC11, HNRNPF, MEGF10, GTF2H5, POLR3GL, USP54, C19orf47, MSRB2, CCDC92, UCK1, COPS9, CEPT1, PAIP1, TEX2, ERCC5, CAPZA1, FSD1L, SINHCAF, FIS1, RHEB,
NECAP2, DNAJC19, LIG1, PPP2CB, MYO18B, SPIRE1, LDLRAD4, ERI3, ASB2, SCAPER, COLGALT2, ZNF771, ALPK3, DGCR6, FAM168B, RHOQ, DENND2D, ACO2, NTPCR, GTF3C6, DCTN6, PCDH9, MEN1, CISD1, KPNA4,
SLCO1A2, MYOM1, RAB40B, PTGR2, NDUFA3, SLIRP, SLC30A7, HSPB2, PAAF1, FEZ2, MSANTD4, PDLIM3, PACS2, RFTN2, MRAS, NDUFA12, FAHD2CP, SORT1, CAND2, CRIPT, UROS, NCAM1, EMC2, TM9SF4, WDFY3-AS2

Transcription factor: ZBTB47 (zinc finger and BTB domain containing 47)
